microRNA set: Nceh1
Species: Mus musculus
Database: miEAA, NPInter mature

microRNAs (5):
- mmu-miR-182-5p
- mmu-miR-3472
- mmu-miR-450b-3p
- mmu-miR-491-5p
- mmu-miR-703
